peptidyl-lysine methylation
Homo sapiens, miEAA, miRPathDB GO Biological process mature

microRNAs (21):
- hsa-let-7c-5p
- hsa-miR-126-3p
- hsa-miR-155-5p
- hsa-miR-186-5p
- hsa-miR-193b-3p
- hsa-miR-195-5p
- hsa-miR-200a-3p
- hsa-miR-200b-3p
- hsa-miR-200c-3p
- hsa-miR-26a-5p
- hsa-miR-27a-3p
- hsa-miR-29a-3p
- hsa-miR-29b-3p
- hsa-miR-30c-5p
- hsa-miR-34a-5p
- hsa-miR-34c-5p
- hsa-miR-449a
- hsa-miR-484
- hsa-miR-615-3p
- hsa-miR-6730-3p
- hsa-miR-708-5p
